positive regulation of natural killer cell activation
Mus musculus, miEAA, miRPathDB GO Biological process mature

microRNAs (6):
- mmu-miR-148a-3p
- mmu-miR-148b-3p
- mmu-miR-152-3p
- mmu-miR-1960
- mmu-miR-378a-3p
- mmu-miR-509-5p
